Organism: Caenorhabditis elegans
Source: Gene Ontology annotations
Aspect: molecular function
Evidence codes: IEA electronic annotation

Genes annotated directly (1):
- T09B4.8 (Alanine--glyoxylate aminotransferase 2, mitochondrial): enables, IEA

GO term: (R)-3-amino-2-methylpropionate:pyruvate transaminase activity
Catalysis of the reaction: (R)-3-amino-2-methylpropanoate + pyruvate = 2-methyl-3-oxopropanoate + L-alanine.
Identifier: GO:0047305
Synonyms: (R)-3-amino-2-methylpropanoate aminotransferase activity; (R)-3-amino-2-methylpropanoate transaminase activity; (R)-3-amino-2-methylpropionate transaminase activity; (R)-3-amino-2-methylpropionate-pyruvate aminotransferase activity; (R)-3-amino-2-methylpropionate-pyruvate transaminase activity
Parent terms: is a transaminase activity
